# interleukin-1 receptor complex

Organism: Mus musculus
Source: Gene Ontology annotations
Aspect: cellular component
Evidence codes: IEA electronic annotation; ISO sequence orthology

A protein complex that binds interleukin-1; comprises an alpha and a beta subunit.

Genes annotated directly (5):
- Il1b (interleukin 1 beta): part of, ISO
- Il1r1 (interleukin 1 receptor, type I): part of, ISO
- Il1r2 (interleukin 1 receptor, type II): part of, IEA; ISO
- Il1rap (interleukin 1 receptor accessory protein): part of, IEA; ISO
- Ticam2 (TIR domain containing adaptor molecule 2): part of, ISO PMID:12721283

Identifier: GO:0045323
Synonyms: IL-1 receptor complex
Parent terms: is a plasma membrane signaling receptor complex
